embryonic/larval ureter
Drosophila melanogaster, FlyBase phenotype annotations (phenotypic class, or the anatomical structure affected)

Proximal segment connecting a pair of Malpighian tubules to the alimentary canal in the embryo/larva. The ureter is surrounded by longitudinal and circular muscles.

Identifier: FBbt:00001903
Synonyms: larval ureter
Parent terms: is a embryonic/larval Malpighian tubule segment; is a ureter

Genes whose perturbation gives this phenotype (1):
- Kr (Kruppel): Kr<21> PMID:2565277; Kr<29> PMID:2565277
